# DPTN (hydrochloride)

Organism: Homo sapiens
Source: Probes & Drugs

Targets (7):
- ADORA1 (adenosine A1 receptor): cellular pActivity 6.79
- ADORA2A (adenosine A2a receptor): cellular pActivity 6.92
- ADORA2B (adenosine A2b receptor): cellular pActivity 6.64
- ADORA3 (adenosine A3 receptor): cellular pActivity 9.11
- CHRM5 (cholinergic receptor muscarinic 5): biochemical pActivity 5.43
- HTR2A (5-hydroxytryptamine receptor 2A): biochemical pActivity 6.02
- HTR2C (5-hydroxytryptamine receptor 2C): biochemical pActivity 6.1
